Organism: Homo sapiens
Source: Human Reference Atlas ASCT+B tables
Organ: main bronchus

Gene markers (3):
LAMA2, NRXN1, TIMP3

Protein markers (1):
TUBB3

Cell type: neural cell, main bronchus
Located in: pulmonary nerve plexus
